Transcription factor: ASCL1 (achaete-scute family bHLH transcription factor 1)
Species: Homo sapiens
Database: ChEA3 tissue library, hematopoietic
Content: genes co-expressed with the factor in samples of this tissue

Co-expressed genes (300):
SCG2, DDC, PHOX2A, TLX2, CLVS2, ELAVL4, RGS5, NKAIN1, MYCN, FAM163B, PRPH, HAND2, GPR50, SHC3, PHYHIPL, MARCHF11, NRCAM, HOXC5, FAM167A, HMX1, ODAM, STMN2, TBX3, MAB21L1, TH,
HRH3, TAGLN3, PTN, CH17-140K24.5, MTUS1, ADAMTS19, SLC18A3, CNTFR, VIP, TRIM67, SYNPO2, PCDHB4, CPLX2, DQX1, TBX2, PLPPR5, NEFL, NMNAT2, CHST8, CHGA, KIF21A, CHRM2, MAB21L2, MEX3A, TFAP2B,
FABP6, FAIM2, MAP2, CNTN2, INSRR, LGR5, SNAP91, SYN2, HOXC8, RP11-415I12.2, ADAMTS9, GNAO1, TUB, PHF21B, SCRT2, INA, RIMS4, DOK4, SLC6A15, PCDHB6, GAP43, HOXC4, NSG2, L1CAM, VGF,
CDK5R2, UNC5B, TPBGL, PHOX2B, IGSF9B, DPYSL4, AC009014.3, XKR7, ST8SIA2, PCDHA12, PRSS12, RIMBP2, CELF3, NEFM, PCDHA8, KIF26B, HOXD9, SRRM3, C14orf132, INSM2, LRRTM1, SFRP1, DKK1, TCEAL7, GRIA2,
KIF5C, MAP1B, RTL5, MLLT11, SNAP25, CEND1, AC009336.19, GAL3ST3, SCRT1, SPATS1, SCGN, SLITRK6, RASL11B, PDZD4, UCHL1, CBLN1, RBFOX2, KLHL13, HOXD4, UNC5C, EML5, NACAD, CCND1, HOXD3, JPH4,
RP11-656G20.1, TWIST1, KIAA0408, FEV, IGFBPL1, CACNG7, GRIN1, PDIA2, PCDHA11, VAX2, GREM1, NES, DHX57, CIMIP7, CHRNB2, PHB1P16, CTD-2020P22.1, OR12D3, OR4C46, LRRC31, CDK2AP2P3, GTSF1L, RP11-566H16.1, RP11-112L18.1, IGLVIV-53,
RP11-341D18.6, TMEM151B, BX842568.1, OR2A14, OR4C3, CRISP1, TRPV4, TBX20, PFN2, PTGER4P2, OR8J3, PIH1D2, EDNRA, UQCRBP3, AL353997.11, KCNC1, NOX5, CDK2AP2P1, RP11-439E19.6, ATP1A3, OLFM2, RP4-604G5.3, RPL5P19, DGKI, HOXD8,
HTR1E, AC140725.8, ANK2, RET, OR5AO1P, RP11-589M2.1, PCDHA2, YME1L1, IL13RA2, SCG5, OR4C7P, CRABP2, CSRNP3, IGFBP5, CDK2AP2P2, RP11-362I1.2, TRIM75, ADAM23, ABCD2, USP9YP9, POPDC3, LRRC4B, KCNJ8, HR, KRT18P8,
CEP44, RGS4, TRIO, PRSS3, PCDHA14, TUBB2B, CRMP1, AC027612.3, B4GALNT1, RP11-554D14.1, RNF112, FAM222A, PCDHAC2, TCAF1, RP11-234P3.4, MACROH2A2, RP11-382F24.1, PLPPR4, DPT, PLEKHA3, RP11-75L1.6, ISL1, MARK1, MAGI1, GATA3,
FERMT2, CPE, TRIL, GPRIN1, GULP1, TMSB15A, RAI2, ACTL6B, TMEM198, CAMSAP2, LA16C-2F2.5, SYT4, RP11-405F3.2, TTBK1, CDH24, PCDHGC4, TAF1A, GPR158, SCARF2, CNTN1, C1QL4, SEZ6L2, CGB2, CHI3L2, CIR1P3,
SMAD9, RP3-403A15.5, ELAVL3, KCTD16, RP11-359E7.3, COL22A1, CHRNA3, CACNG4, UNC5A, SLC7A2, NCS1, ALCAM, FDCSP, PTPRN, AC068042.1, PDPK2P, ARHGEF25, OR1S2, NCAM1, ATP2B3, HCN2, PCDHB10, KCNQ2, ZNF536, TEAD1,
TAFA5, PCDHGC3, RP11-119H12.4, SYT1, NPY2R, KIF26A, XPR1, OR1X5P, ATP2C2, SCG3, ANTXR1, GNG4, MXRA7, KRT17P5, KCTD12, DNAH11, RP11-434D2.11, CCDC3, AC010894.4, CAMKV, PRELID1P2, MSANTD3-TMEFF1, HCFC2, B4GALNT4, DCHS1
